# negative regulation of synaptic transmission

Organism: Gallus gallus
Source: Gene Ontology annotations
Aspect: biological process
Evidence codes: IEA electronic annotation; ISS sequence or structural similarity

Any process that stops, prevents, or reduces the frequency, rate or extent of synaptic transmission, the process of communication from a neuron to a target (neuron, muscle, or secretory cell) across a synapse.

Genes annotated directly (2):
- GNAI1 (G protein subunit alpha i1): involved in, ISS
- ADIPOQ (adiponectin, C1Q and collagen domain containing): involved in, IEA

Further genes annotated to more specific terms (7):
A0A8V0YC00, ATAD1, COLQ, DRD2, PMCH, SLC24A1, SLC24A2

Identifier: GO:0050805
Synonyms: down regulation of synaptic transmission; down-regulation of synaptic transmission; downregulation of synaptic transmission
Parent terms: is a negative regulation of cell communication; is a negative regulation of signaling; is a modulation of chemical synaptic transmission
Regulates: negatively regulates chemical synaptic transmission
Child terms with annotated genes: negative regulation of synaptic transmission, cholinergic (1); negative regulation of synaptic transmission, dopaminergic (1); negative regulation of synaptic transmission, glutamatergic (2); long-term synaptic depression (3)
